Curated Gene Ontology annotations of one organism
Evidence codes: EXP inferred from experiment; IDA direct assay; IPI physical interaction; ISS sequence or structural similarity

endoplasmic reticulum membrane (cellular component, GO:0005789)
- SEC11 (Signal peptidase complex catalytic subunit SEC11): located in, ISS

extracellular region (cellular component, GO:0005576)
- NECHADRAFT_40822 (Polyglycine hydrolase): located in, IDA PMID:36762862; located in, IDA PMID:35240278
- MEP (Extracellular metalloproteinase MEP): located in, EXP PMID:24627966

vacuolar membrane (cellular component, GO:0005774)
- NECHADRAFT_96958 (Vacuolar membrane protease): located in, ISS

effector-mediated suppression of host defense response (biological process, GO:0140590)
- NECHADRAFT_40822: involved in, IDA PMID:36762862

arylacetonitrilase activity (molecular function, GO:0047428)
- NECHADRAFT_80653 (Arylacetonitrilase): enables, EXP PMID:23475593

identical protein binding (molecular function, GO:0042802)
- NECHADRAFT_66456 (Plasma membrane channel protein): enables, IPI with UniProtKB:C7Z7K1 PMID:25383531

nitrilase activity (molecular function, GO:0000257)
- NECHADRAFT_80653: enables, EXP PMID:23475593

serine-type endopeptidase activity (molecular function, GO:0004252)
- NECHADRAFT_40822: enables, IDA PMID:36762862; enables, IDA PMID:35240278

signal peptidase activity (molecular function, GO:0009003)
- SEC11: enables, ISS

Organism: Fusarium vanettenii 77-13-4
